Cyclin E2-CDK2 complex
Homo sapiens, Enrichr library Jensen COMPARTMENTS

Set type: proteins located in a subcellular compartment
Resource: http://compartments.jensenlab.org/

Genes (16):
BTRC, CCNA2, CCND1, CCNE1, CCNE2, CDC20, CDC6, CDK1, CDK2, CDK4, CDKN1A, CDT1, CHD8, FBXO5, GMNN, GSK3B
